GO term: NADP+ biosynthetic process
Species: Bos taurus
Database: Gene Ontology annotations
Description: The chemical reactions and pathways resulting in the formation of nicotinamide adenine dinucleotide phosphate (NADP+) from NAD+. NADP+ is a coenzyme that interconverts with its reduced form, NADPH, in many redox and biosynthetic reactions.
Identifier: GO:0006741
Synonyms: NADP (oxidized) biosynthesis; NADP (oxidized) biosynthetic process; NADP (reduced) biosynthesis; NADP (reduced) biosynthetic process; NADP anabolism; NADP biosynthesis
Parent terms: is a purine nucleotide biosynthetic process; is a NADP+ metabolic process; is a nicotinamide nucleotide biosynthetic process; is a NAD+ metabolic process
Aspect: biological process
Evidence codes: IEA electronic annotation

Genes annotated directly (1):
- NADK (NAD kinase): involved in, IEA
